centrosome
Homo sapiens, COMPARTMENTS (Jensen lab), experiments channel; confidence from 1 to 5

A structure comprised of a core structure (in most organisms, a pair of centrioles) and peripheral material from which a microtubule-based structure, such as a spindle apparatus, is organized. Centrosomes occur close to the nucleus during interphase in many eukaryotic cells, though in animal cells it changes continually during the cell-division cycle.

Identifier: GO:0005813
Parent terms: is a microtubule organizing center
Aspect: cellular component

Genes annotated directly (3):
- CDK5RAP2 (CDK5 regulatory subunit associated protein 2): confidence 3, HPA
- PCM1 (pericentriolar material 1): confidence 3, HPA
- PCNT (pericentrin): confidence 3, HPA

Genes annotated directly: confidence 1, HPA (126):
CDKL2, DYNC1H1, TFAP2A, CPA4, COBL, VANGL1, PLEKHA4, ISM2, FRMD4B, KIF19, ABI3BP, RAPH1, CYB5D2, HSPA4L, TRDMT1, INPP5F, NDRG2, BUD31, MAPKAPK2, PEAR1, AURKA, DVL3, ANKRD45, TAPT1, MPHOSPH9,
CPE, HAUS7, CSPP1, DCTN2, APOL6, KLHL35, AATF, OSGEP, NEFH, SLAIN2, TNFAIP3, NIT2, PRAG1, PKN2, HIPK1, BORCS6, THAP6, TECPR2, POLR3H, NECTIN3, AXIN2, CLMB, TRPC4AP, ALMS1, CSK,
AKAP7, CNTRL, TUB, DCAF13, SNAP91, BCAR3, ZNF14, ZFAND1, PLPPR5, ARL6IP6, COP1, USP37, DHRS1, HAUS2, TSPYL2, SYNJ1, NFE2L2, TGIF2, MCM3, FAM111B, DHX35, GNPAT, TCEA2, EYA2, TXLNA,
ELL2, MTCL3, DZIP1, TBC1D9, TSEN2, FAM117B, SH3RF3, CHST15, GP1BA, SAXO6, MEAF6, CIART, UBR4, DIS3L, EYA4, TYSND1, AAAS, CHMP1A, TTC21A, RAB6A, IFT81, LRRC7, SNAP29, HMMR, PDE12,
ZNF519, TUBGCP5, DYNC1LI2, TOPBP1, MAF1, NUDT5, LIPT2, ENGASE, CEP192, PMS1, ZNF274, GNB5, QRSL1, PDE8B, ADCK2, SORBS1, PACRGL, CEP152, ARHGAP40, POLR3E, APEX1, RPL32, ZNF366, NUP107, ZNF296,
DPF2

Genes annotated directly: confidence 2, HPA (181):
TRIM38, PPP2R1B, VPS37A, CNTROB, PXN, MYCBP, MAP7D3, PSMA1, KIFAP3, UQCC6, CEP162, DZIP1L, BLTP1, SPICE1, NHERF1, ZC3H8, DNAL4, NCAPG, RAB15, PSMB5, GPR132, MYO18B, TDRKH, C9orf40, BRMS1,
ZRANB3, PLEKHH1, AUNIP, TACC3, TTI2, CEP131, PKNOX1, FBF1, SLC1A4, DCTN4, CNOT10, LONRF1, HSCB, UNC5CL, ZNF112, FKBP11, NCAN, AGPAT2, MBP, KXD1, RAPGEF2, RAPSN, CLDND1, TWSG1, RABL6,
PELI3, POLR3F, SMAD7, AVEN, PSMB4, MED12, NAE1, KIFC1, CAMK2N2, WDR83, OBSL1, SFR1, MED20, CEP170, GKAP1, PRKAR2B, SMAD4, CHPF, SLC13A4, RAB22A, LGI2, KLHL21, PGLS, PRICKLE3, NEDD1,
MBNL1, TRIM2, UBE2Q1, ODF2, ERCC6L, TMEM132C, MAP4K3, MTMR11, EDRF1, HPS4, USF3, MKKS, OLA1, DYNC1LI1, CYLD, WASF1, CDC45, NLRC5, ENKD1, HARBI1, CLEC11A, FBXO9, RMDN1, TMEM170B, CRACDL,
ID2, ZNF322, RAB23, UBL3, WDR37, ADPGK, SYTL4, NIN, CEP290, CDIP1, CETN3, HEMK2, TBC1D31, PAN3, TTC39A, G6PD, SERPINB6, DENND10, POFUT1, CEP20, APOA4, EIPR1, CAPRIN2, TSPYL6, P2RY11,
ARHGAP29, ARL3, CUEDC1, MAPRE1, CEP350, GINS4, PAFAH1B1, CEMIP, KIAA0753, ZNF341, ADNP, ATG5, PARS2, ALPK1, CCP110, EMC6, DAPK1, TMC3, ZNF12, ASAP1, TOP6BL, PCYT2, N4BP2, TMEM63C, TUBGCP2,
INTS6L, MYH15, CEP164, RSRC2, CAPS2, N4BP3, FRMD5, DEMA1, AKAP9, TERB2, NUDT17, ZNF76, XRCC4, ZNF280D, PLK4, CROCC, IL17RC, ZFP90, FAM204A, EYA3, INPP4B, RENBP, RIC8B, BLOC1S6, ZNF701,
ZNF766, TCHP, LRRC45, ACADS, TUBGCP4, CEP250
